Lymphoma, Small Noncleaved-Cell
Homo sapiens, Enrichr library DisGeNET

Set type: genes associated with a disease
Resource: https://www.disgenet.org

Genes (27):
- BCL10 (BCL10 immune signaling adaptor)
- BCL2 (BCL2 apoptosis regulator)
- BCL6 (BCL6 transcription repressor)
- BHMT (betaine--homocysteine S-methyltransferase)
- CASP10 (caspase 10)
- CBS (cystathionine beta-synthase)
- CHEK2 (checkpoint kinase 2)
- CSF2 (colony stimulating factor 2)
- CSF3 (colony stimulating factor 3)
- CXCR3 (C-X-C motif chemokine receptor 3)
- CYP2E1 (cytochrome P450 family 2 subfamily E member 1)
- EPHX1 (epoxide hydrolase 1)
- FPGS (folylpolyglutamate synthase)
- HLA-DRB1 (major histocompatibility complex, class II, DR beta 1)
- IFNA2 (interferon alpha 2)
- LGALS1 (galectin 1)
- MME (membrane metalloendopeptidase)
- MTHFR (methylenetetrahydrofolate reductase)
- MYC (MYC proto-oncogene, bHLH transcription factor)
- PRF1 (perforin 1)
- RAD54B (RAD54 homolog B)
- RAD54L (RAD54 like)
- SELL (selectin L)
- SHMT1 (serine hydroxymethyltransferase 1)
- TFRC (transferrin receptor)
- TP53 (tumor protein p53)
- TYMS (thymidylate synthetase)
